GO term: histone locus body
Species: Canis lupus familiaris
Database: Gene Ontology annotations
Description: A nuclear body associated with the histone gene locus that is thought to contain all of the factors necessary for histone mRNA transcription and pre-mRNA processing. In Drosophila, U7 snRNP is located in the histone locus body rather than the distinct Cajal body.
Identifier: GO:0035363
Synonyms: HLB
Parent terms: is a nuclear ribonucleoprotein granule
Aspect: cellular component
Evidence codes: IEA electronic annotation

Genes annotated directly (3):
- ICE2 (interactor of little elongation complex ELL subunit 2): located in, IEA
- ICE1 (interactor of little elongation complex ELL subunit 1): located in, IEA
- CRAMP1 (cramped chromatin regulator homolog 1): is active in, IEA
